Organism: Homo sapiens
Source: LncTarD

Positively regulated targets (1):
- ENO1 (enolase 1): Hepatocellular carcinoma, transcriptional regulation, tumor growth(+);cell survival(+); PMID 30541900

Regulator (lncRNA or gene): P5848
